N6-(1,2-dicarboxyethyl)AMP AMP-lyase (fumarate-forming) activity
Pseudomonas aeruginosa PAO1, Gene Ontology annotations

Catalysis of the reaction: N6-(1,2-dicarboxyethyl)AMP = fumarate + AMP.

Identifier: GO:0004018
Parent terms: is a amidine-lyase activity
Aspect: molecular function
Evidence codes: IBA biological aspect of ancestor; IEA electronic annotation; ISS sequence or structural similarity

Genes annotated directly (3):
- PA3516 (adenylosuccinate lyase): enables, IBA
- PA3517 (adenylosuccinate lyase): enables, IEA; IBA
- purB (adenylosuccinate lyase): enables, IEA; ISS; IBA
